Organism: Homo sapiens
Source: Enrichr library Rare Diseases AutoRIF ARCHS4 Predictions
Set type: genes associated with a disease
Resource: https://amp.pharm.mssm.edu/geneshot/

Genes (200):
PKD1P1, HNRNPD, FUS, HNRNPUL1, TRAPPC10, U2AF2, NUP210, BAHCC1, RAVER1, SETD1A, SLC7A1, TMED10P2, HUWE1, ANAPC1, PTBP1, PRKDC, SRCAP, UBA2, SSRP1, GANAB, URB1, SMC4, LIG1, E2F1, CNOT1,
SMARCD1, DDX21, GAPDHP52, GAPDHP75, GAPDHP40, MYB, LMNB1, HNRNPA2B1, RCC2, NCAPD3, URB2, SF3A2, MAZ, INCENP, UBE2K, SRRT, POLE, NCAPG2, RP11-958N24.1, POM121, HNRNPA1, DDX42, EIF4G1, USP36, FOXM1,
SPEN, DHX37, IPO7, SMC1A, UPF1, ATXN1L, PRPF8, MCM3, KHSRP, KDM3B, SUPT6H, CDCA7, MDC1, SMPD4, PLAGL2, MCM7, HNRNPU, SF3A1, TOPBP1, UBR4, UBP1, CCAR2, POLD1, SF1, EP400,
CNOT3, HNRNPA0, FAM120A, KIFC1, SYMPK, PES1, BRD2, SERBP1, CAD, PPP6R1, TAF15, HNRNPL, DDX39B, SFPQ, TCF3, DAZAP1, TAS2R63P, EP300, KDM5C, NUFIP2, HNRNPA3, PRRC2A, RBM15B, GAPDHP59, SUV39H1,
CDK6, NSD2, MCM2, GAPDHP28, BLTP2, EIF2S2, NONO, HASPIN, MTOR, GAPDHP36, TPX2, MACROH2A1, BAZ2A, SYNCRIP, NOP14, ARID1A, SNRNP200, NEMP1, MKI67, NCAPD2, TCOF1, ILF3, DIDO1, VARS1, ABCC1,
PRR12, MCM5, OTUD6B, KPNB1, SF3B3, ABL1, DHX9, RFWD3, EIF3A, UBTF, TMED10P1, PABPC1, MCM4, MYBBP1A, CHERP, CHD4, ACIN1, LARP1, MRM1, MCM3AP, PDCD11, TFDP1, GATAD2A, NUP188, PABPC4,
PIP5K1A, LENG8, PIEZO1, MDN1, AC007016.3, RRP1B, HNRNPAB, IPO5, PPRC1, ANKRD52, GAPDHP15, NUP205, RCC1, CDC25A, LMNB2, ADAT2, NUP153, ZNF598, SRRM2, POM121C, SMARCC1, GRPEL2P2, RP11-22B23.1, PRRC2B, TRRAP,
CDK12, PHRF1, TRIM28, TACC3, ESYT2, NSD1, EEF2, ARHGAP11A, GEMIN4, CPSF7, SEC16A, TICRR, DDX11, PARP1, ETF1, POLR2A, ICE1, EIF3B, HEATR1, ATXN2L, CHAF1A, XPO1, GCN1, HCFC1, MTA1

Set: Chromosome 13p duplication
